# Neural crest tumor

Organism: Homo sapiens
Source: Enrichr library DisGeNET
Set type: genes associated with a disease
Resource: https://www.disgenet.org

Genes (13):
KIF1B, HACE1, PHOX2B, CD44, LIN28B, TOP2A, ALK, FLT3, KIDINS220, LMO1, BCL2, MYCN, RET
